Organism: Drosophila melanogaster
Source: Alliance of Genome Resources disease annotations
Evidence codes: IEA electronic annotation

Associated genes (1):
- CG14073 (uncharacterized protein): implicated via orthology, IEA based on BCOR (Hsa), Bcor (Mmu)

Disease: syndromic microphthalmia 2
A syndromic microphthalmia characterized by ocular defects including microphthalmia, microcornea, and congentital cataract; facial dysmorphism including septate nasal cartilage with high nasal bridge; congenital heart defects, most commonly a septal defect; and dental anomalies, most commonly persistent primary teeth and radiculomegaly that has material basis in mutation in the BCL6 corepressor gene on chromosome Xp11.
Identifier: DOID:0111809
Synonyms: ANOP2; cataract-microphthalmia-radiculomegaly-cardiac septal defect syndrome; cataracts, microphthalmia, radiculomegaly and septal heart defects; MAA2; Marashi Gorlin syndrome; MCOPS2
Parent terms: is a X-linked dominant disease; is a syndromic microphthalmia; is a heart septal defect; is a cataract
